# muscle organ development

Organism: Mus musculus
Source: miEAA, miRPathDB GO Biological process mature

microRNAs (7):
mmu-miR-135a-5p, mmu-miR-135b-5p, mmu-miR-142a-5p, mmu-miR-23b-3p, mmu-miR-2861, mmu-miR-532-5p, mmu-miR-582-5p
